Organism: Homo sapiens
Source: Harmonizome dataset GAD Gene-Disease Associations
Set type: disease
Association: gene-disease associations curated from genetic association studies
Measurement: genetic association by data aggregation from genome-wide association and other genetic association studies

Genes (11):
CYP21A2, GSTM3, CYP1B1, CYP1A2, NAT1, CYP1A1, CYP2E1, GSTP1, GSTT1, NAT2, CYP2C9

Gene list: brill-symmers disease; chronic lymphocytic leukemia; leukemia, lymphocytic, chronic, b-cell; lymphoma, follicular
disease cluster belonging to disease group cancer (Genetic Association Database)
